Monocyte, Biliary tract
Homo sapiens, CellMarker 2.0

Cell Ontology: CL:0000576
Papers: Targeting tumor-associated macrophages and granulocytic myeloid-derived suppressor cells augments PD-1 blockade in cholangiocarcinoma. The Journal of clinical investigation 2020 (PMID 32663198)
Tissue: Biliary tract
Condition: normal

Marker genes (1):
- CD14 (CD14 molecule): experiment (PMID 32663198)
